Organism: Homo sapiens
Source: miEAA, NPInter mature

microRNAs (84):
hsa-miR-551b-3p, hsa-miR-212-3p, hsa-miR-4500, hsa-miR-3125, hsa-miR-766-3p, hsa-miR-577, hsa-miR-29c-3p, hsa-miR-193a-3p, hsa-miR-563, hsa-miR-548i, hsa-miR-29a-3p, hsa-miR-151a-3p, hsa-miR-767-3p, hsa-miR-338-3p, hsa-miR-377-3p, hsa-miR-589-3p, hsa-miR-630, hsa-miR-888-3p, hsa-miR-3170, hsa-miR-185-3p, hsa-miR-494-3p, hsa-miR-3065-3p, hsa-miR-548x-3p, hsa-miR-182-3p, hsa-miR-513c-5p,
hsa-miR-9-3p, hsa-miR-555, hsa-miR-4325, hsa-miR-373-3p, hsa-miR-616-3p, hsa-miR-26a-2-3p, hsa-miR-498-5p, hsa-miR-3120-3p, hsa-miR-98-5p, hsa-miR-107, hsa-miR-561-3p, hsa-miR-3121-3p, hsa-miR-103a-2-5p, hsa-miR-302b-3p, hsa-miR-28-3p, hsa-miR-935, hsa-miR-29b-2-5p, hsa-miR-548d-3p, hsa-miR-545-3p, hsa-miR-548t-5p, hsa-miR-363-3p, hsa-miR-548o-3p, hsa-miR-548n, hsa-miR-548c-3p, hsa-miR-661,
hsa-miR-129-2-3p, hsa-miR-323a-3p, hsa-miR-634, hsa-miR-376c-3p, hsa-miR-516a-3p, hsa-miR-101-3p, hsa-miR-664a-3p, hsa-miR-196b-3p, hsa-miR-3180-3p, hsa-miR-1323, hsa-miR-637, hsa-miR-516b-3p, hsa-miR-765, hsa-miR-154-3p, hsa-miR-514b-3p, hsa-miR-548l, hsa-miR-216a-3p, hsa-miR-132-3p, hsa-miR-4310, hsa-miR-302d-3p, hsa-miR-196a-3p, hsa-miR-26a-1-3p, hsa-miR-4306, hsa-miR-193b-3p, hsa-miR-524-3p,
hsa-miR-133b, hsa-miR-659-3p, hsa-miR-133a-3p, hsa-miR-570-3p, hsa-miR-3176, hsa-miR-4458, hsa-miR-365a-3p, hsa-miR-548m, hsa-miR-380-3p

microRNA set: COL1A1
